tia1
Homo sapiens, Harmonizome dataset GeneRIF Biological Term Annotations

TIA1 cytotoxic granule-associated RNA binding protein. The product encoded by this gene is a member of a RNA-binding protein family and possesses nucleolytic activity against cytotoxic lymphocyte (CTL) target cells. It has been suggested that this protein may be involved in the induction of apoptosis as it preferentially recognizes poly(A) homopolymers and induces DNA fragmentation in CTL targets. The major granule-associated species is a 15-kDa protein that is thought to be derived from the carboxyl terminus of the 40-kDa product by proteolytic processing. Alternative splicing resulting in different isoforms of this gene product has been described in the literature. [provided by RefSeq, Jul 2008] (NCBI Entrez Gene Database, 7072)

Set type: biological term
Association: gene-biological term associations from literature-supported statements describing functions of genes
Measurement: association by literature curation

Genes (21):
ATP5F1B, CD68, COL2A1, FASTK, FGFR2, FOXP3, G3BP1, GZMB, HTT, KHDRBS1, MS4A1, PLOD2, PTGS2, RPS6KA3, SMN2, SNRPC, SRSF3, TARDBP, TIA1, TIAL1, WT1
